Organism: Homo sapiens
Source: ENCORI (starBase), predicted sites supported by Argonaute CLIP-seq

Targets (1294):
PPP1R12C, MTFP1, PI15, E2F1, ATRN, NUBPL, ACAD9, ARHGAP19, CEP95, PIGT, SPDL1, LARP4, IPO5, DOCK9, COPS8, BEND4, CYFIP2, EXOSC2, MAPKAPK2, FBP1, GPAM, LCOR, ZNF148, PCDH7, CTNND2,
SLC38A1, PGM2L1, MAP2K4, GRIA2, S1PR2, SYS1-DBNDD2, TMEM144, TMEM38B, FNIP1, CGNL1, ZNF253, DBNDD2, THY1, STX12, SLC24A3, LRRC14, UST, WASL, GTPBP1, AMER2, ACAP2, ARNT2, SF1, TRAK1, THBD,
WBP4, TTBK2, BCAR1, EOGT, APC2, ARFGEF2, TOR1AIP1, KPNB1, PHC2, ARFIP1, UCK2, CCAR2, CRTAP, MAT2A, COLGALT1, ARHGAP26, PARD6B, HHEX, MLLT6, IL6ST, TPBG, MAZ, OTUD3, RNF139, WDR6,
GCNT4, AGAP2, GM2A, TRIB1, CLIP3, ANTXR1, SIRT1, UBFD1, ANKMY2, KMT2D, NARF, RCHY1, PHGDH, UQCC1, ERFE, VANGL2, MED20, ZNF638, STRN3, NAV1, CCSAP, ZNF451, SMPD1, MGAT5, UGT8,
ATP6V1B2, CAND1, DLD, USP42, DYRK1A, JARID2, NDUFA10, VPS37C, AHNAK2, N4BP2L1, JRK, SPOUT1, SLC35D1, TBCEL, TMEM267, GIMAP5, PAPOLG, ACVR2B, ABI2, PRKAR1A, TXNIP, PTPRK, CEP97, SEPTIN2, TTC3,
ZBTB5, TSEN2, PNRC2, TFAP2C, SART3, TFAM, ADO, NSD2, ASH1L, PHF19, MMD, TMED7, PNMA1, STBD1, NCAM1, CCL22, COQ10B, APOL2, PRKDC, TUBA1C, PCDH9, DNAJA3, AMPH, ATL2, WDR20,
CNOT11, ASPNAT, AFDN, CLN6, PPIP5K2, DCAF7, AFAP1, C5orf24, UBXN7, PFKFB2, SYBU, S100A1, DAG1, AEBP2, CD59, NSUN2, SNRNP48, ZNF518A, ITPRID2, HSPA13, IQGAP1, FOXO1, RAD21, CDKN2B, LIPG,
SDF2L1, SLC4A7, RAB9A, SND1, FAM120AOS, NAA30, BTF3L4, EGR1, ZBTB10, TNRC18, PPARGC1B, AP001931.2, RNASEH2C, SOX9, YES1, EPG5, USP9X, RLIM, TXNDC5, NEK9, SAXO6, PPP1CA, ACOX1, BCAT1, GFAP,
TOM1L1, DERL1, TMEM259, TWSG1, CCSER2, TMEM123, ZBTB21, GRHL2, RAPGEFL1, PPP3CB, MEX3C, UNC13A, DEPP1, ZNF770, AR, ACER2, KDM2A, SMAD6, COMMD4, SELENOT, CDC14A, H2AX, TERF2, GOLGB1, ADGRL4,
SON, YPEL3, DLGAP4, PSMD13, EVC, CNOT6, MTA2, MTSS2, GRK3, RNF216, SNN, ILK, SCN2A, SASH1, RAC1, AL121758.1, NFAT5, ILRUN, ATP6V0E2, NT5DC3, GFOD1, IRGQ, RDH10, CTDSPL, PPAT,
RNFT1, NECTIN1, PPFIBP1, ZRANB2, STX3, IGFBP5, RPL28, ADCY1, ZNF623, TATDN3, H2AZ2, USP40, SERINC1, RGS4, TAX1BP1, MYO10, AC093884.1, JAG2, CDH13, B4GAT1, SCARB1, RAB6A, AGT, SEPHS1, BHLHE40,
DYSF, MKI67, PATL1, OSBPL11, TFDP1, SPTLC1, PRAF2, GID8, NEO1, TMEM106C, TICRR, EML4, MINDY2, ZNF740, KLHL12, TET3, FAM117A, CDH1, ITGAV, MS4A1, HNRNPU, IL10RB, PAK6, SPN, GUCD1,
ANKS6, CYTH2, FBXW7, PAFAH1B1, AGO1, EPHA4, TNPO2, CCDC93, CORO1C, LIMCH1, NTM, MCMBP, EIF2AK1, ATP8B2, TUSC3, FOSL2, BCL2L2, SHTN1, FKBP1A, GNPDA1, MEX3B, THEM6, FOXJ3, EBI3, BCCIP,
ERO1A, CASP7, POLDIP3, GNPNAT1, EAF1, DSTYK, MAP3K10, KIF1B, DDX17, ROCK1, LCMT1, AC026464.3, ESRRA, PHACTR1, ELL2, VGLL4, IPO8, BAG4, SMG1, SGPL1, ZNF84, KCTD16, SVIL, PURA, TMBIM6,
MAD2L1BP, USP31, RAB4B-EGLN2, SMAD2, TRIM2, SLC25A26, MAP3K9, FBN2, ITGA5, DDI2, RAPGEF2, PODXL, CHD2, ELAVL3, IPPK, CMAS, ACVR1B, KMT5B, TAF15, SIN3A, EPHA3, TSPAN7, OTUD5, SLC1A5, NEURL1,
TCF12, LSM8, MORF4L1, PPP2R2A, RBFOX2, NPEPPS, RABGAP1, SYNJ2BP, C1R, MYRF, CD99L2, PMP22, TSR1, FAM135A, CRK, KCNA4, ITSN1, LDB3, CBX4, RYBP, STC2, SSH2, CRKL, NR2C2, NECAP2,
HIVEP2, SRSF10, RAD18, POGZ, AHCTF1, SLC40A1, PIK3C2A, TNFSF9, ZFHX3, ETF1, RREB1, RBM12B, MPZL1, ZCCHC24, BMPR2, PDE4D, USP37, TAF5L, FAM20B, ZNF664, NCEH1, OPA1, CPS1, FAM107A, MEIS1,
PLAU, FNDC3B, CMTM6, TUBGCP3, FN3KRP, RFX7, TMCC1, MED17, PER1, ARLN, NSMCE1, RTF1, CASC3, SLC16A9, TRAK2, BAZ1B, BLTP3A, AC124312.1, SLC7A2, SOX2, SLC31A2, MIDN, CACUL1, VASH1, CD2AP,
KITLG, DCUN1D3, P3H1, SPPL3, MRPL14, FOXK1, OTULIN, FGFR3, CS, SELENON, SOAT1, SEPTIN3, ABLIM1, ANKH, ITPR3, ATP6V0C, ARPC2, MRPL15, TYW3, PBX3, PCSK9, BLOC1S5-TXNDC5, POFUT1, SACK1H, SPRED1,
SH3BGRL2, KIF5B, EGR2, JMJD1C, AGFG1, IRS2, ACBD3, WDR82, ASAH1, VCP, GDI2, PTEN, DARS2, TTC33, EIF2B4, IKBKB, PNN, PEAK1, RORA, GATAD1, SNAPC1, SMAD3, GNL3L, RASD2, CSPG4,
GFPT1, UBR1, VHL, MAGT1, LZTS3, AL157935.2, MADD, NUCKS1, PSME4, MKLN1, CALM2, ARF6, SYNPR, LAMTOR3, CDC50A, IL17RA, ZNF28, LRRC47, RPL27A, NOL11, AP000295.1, RAB40C, CARNMT1, CCDC186, MBOAT2,
THBS1, ZNF200, LARP4B, CCDC6, ZNFX1, TRMT11, LPP, NR2F6, ANP32E, GALNT7, ZNF460, WDR48, TRIM56, IBA57, PAQR3, C6orf62, PEG10, SLC67A2, STEAP3, API5, NDST1, HNRNPAB, MSRB3, AS3MT, GTF2E1,
TMEM63B, CCDC86, ERCC3, ENAH, NF2, IMPACT, KLHL15, TACC1, CHKA, SH2D1B, GOPC, PUM2, STRAP, ZNF318, TRIP13, CEMIP, FUT4, RAD23B, ARL5B, MLLT10, TXNRD1, AP2B1, BZW1, SGCB, ZNF721,
CTH, APLP2, AC093525.2, CXCL12, EIF2A, ITGA1, SRP19, AFF4, ZNF768, NFIB, WNK1, RNF144B, UBE2K, TNS3, WDCP, GFM1, NLGN2, EFNB2, FRMD6, DICER1, OSBP, CDK6, PDGFA, SMCR8, MSH2,
UBA2, AMMECR1L, PLCXD1, SLC12A2, NFE2L1, XIAP, NMNAT1, MAP3K3, SPOCK1, SYNM, IGFBP6, APOB, GOLGA4, TBL1XR1, IL6, CERT1, RPN1, ADCY6, SORT1, ZDHHC3, GTPBP3, STIM1, CD47, MPDZ, RNF125,
WDR76, KIAA1143, SH2B1, DTNA, ARL10, CREBZF, EIF4B, IRF2BPL, NSD1, STT3B, PEX19, ARID5B, TSKU, CCDC137, KPNA1, CREG1, TIMM17A, RNF44, RDX, MTMR12, NRIP1, IP6K1, C1RL, HACD3, DPP7,
SRSF9, RNF111, RAB33B, SMG7, GNAS, KIF4A, RAB3D, ZCCHC2, MYADM, CDC42, TMEM94, KCNK6, MSL2, SLC35A1, SLIRP, SELENOI, ATXN7, PABIR2, LRRC8E, FRAT2, TP53BP2, RASGEF1B, CHID1, TMEM129, CNTN2,
PHLDB2, SNRNP200, ACBD5, EFHD2, PPP2R2D, ERMP1, CSNK1E, PKP4, RGMB, HEG1, VPS13B, RNF122, PLEC, ORMDL1, SIX4, EMC10, TMEM33, MAN2A2, MBTD1, SLC39A9, BCL10, MYO18A, TNIK, PTCH1, RIMS4,
ST6GALNAC6, ZNF561, MBTPS1, MACF1, SSR1, RER1, UNKL, NPPA, POFUT4, STMN4, TBX18, ASB1, ARCN1, TNPO1, MLLT1, MFAP3, MMP16, ATRNL1, ZNF462, TRAPPC2, ARIH2, PDPR, CCNE2, DRAM1, POFUT3,
TARDBP, TM9SF3, CNP, CPSF6, U2SURP, NR5A2, RAB3B, HP1BP3, NALF2, TMEM9, SEMA6D, GDAP1, DHX33, ROCK2, CREB3L2, SYAP1, HMG20A, BTBD3, USP22, FAM219B, SERTAD2, LNPK, PPP2R5A, CTNND1, GLTP,
PTPN20, SPATA13, EGLN3, ATP2A2, TAF13, NAA15, MTDH, GCNT2, SCAF11, C22orf39, GABBR2, C1orf198, AC021087.5, GIMAP1-GIMAP5, RACK1, HIPK2, NES, TMEM200B, MEAF6, NIPA1, CALD1, MED22, PDK3, MCCC1, CAB39,
LONRF2, RDH11, CDV3, FUNDC1, CCND2, AL441992.2, TPCN2, YTHDF1, TMEM245, RBM23, TRAP1, ANAPC16, KIAA0408, ZNF24, ZFP36, ATP6V1C1, MYL12B, ELK4, SOCS6, SPIRE1, YIPF6, EIF3A, MRPS25, GRIA1, CHKB-CPT1B,
DST, KMT2C, PHF20, MAST3, DPAGT1, ENO2, SRSF8, PIGK, PRDM2, DCP1A, H2AJ, DUSP4, MAX, TSC22D1, LY75, PPP3R1, POLE, NACC1, PIK3R1, MBNL2, PPP1R14C, SLC35B4, XPO7, PKD2, PROSER1,
SLC2A3, PLBD2, RBMS2, PPP4R3A, NMT1, FANCA, IREB2, BORCS7-ASMT, NDRG4, GNAQ, GDF11, CCDC80, AAK1, C8orf76, HAPSTR1, TNFRSF13C, FBLIM1, SGIP1, BNIP2, NCBP2, TTPAL, PGK1, SLC2A1, MRPS27, FLCN,
GXYLT1, ENSA, SGTB, PDCD6, B4GALT3, LCLAT1, ATF2, HMGCS1, EMP1, RIN2, TLCD5, ZMYND11, ZC3HAV1L, PEF1, MCAT, MBP, JPT2, TSC22D3, DCP2, SCD, AKTIP, CD276, FAM219A, LBR, CCN1,
HDAC7, RPL37, TMEM183A, AEN, SEC11A, FAM47E-STBD1, CDC14B, ADAM10, CPEB2, AC004832.3, IL6R, COLEC12, CSTF2T, CDK18, CYBRD1, AC013477.1, KLF3, CSRNP2, CBL, HUWE1, PTGES3, SEMA4C, KLHL8, NR6A1, KLF5,
GAS2L3, CD320, ZNF787, BCL9L, GNB1, PPARGC1A, SIPA1L2, CALU, HMGA1, HTD2, HEXB, AL096711.2, PPP2R5E, KMT2A, CALCOCO2, CNIH1, ABL1, BCL9, WARS1, DTX4, GATAD2B, FOS, URI1, SF3B2, DIP2A,
ZXDB, IMP3, RNF152, IKZF4, ELF4, P4HB, KMT5A, SH2B3, LTA4H, PPP1R9B, ATL3, ENG, PHACTR2, SLC38A7, PPRC1, CDK4, NETO2, CMTR1, RCAN2, TBCCD1, DUSP16, ST6GALNAC3, PDGFB, MRS2, ZNF266,
COL5A1, LPL, TNRC6A, FOXN3, PES1, AHR, GATM, DVL3, PCYOX1, GBF1, ZBTB46, SLC11A2, PDLIM5, MOB1B, GUCY1A1, ZNF730, WSB2, TAL1, DHCR24, LUZP1, BTG3, AP001273.2, BTRC, C11orf87, ABCA2,
REV3L, CRY2, WSB1, PPTC7, WDR43, EIF4G3, ZNF827, SMAD5, SNRK, CEP57, RNF41, FBXO32, FAM168B, POLQ, CHM, PRRC2C, RYR2, ARMC10, CDK12, RARS1, MMP2, PLEKHM2, PBX1, AP1S3, TFRC,
MRGBP, GPX8, PEA15, ANO6, CHAF1B, ZNF345, NOVA1, ZNF12, PGM2, REPIN1, CPT1B, SRD5A1, ZNF655, GNA11, BECN1, ZNF267, RGS16, HOMER1, IFNGR1, USP53, EIF1, MCL1, ISOC2, GFER, ABHD14B,
LMNA, SFT2D2, GLRA3, MED13, ZNF502, RLF, ZFAND1, BOD1, ACTR3B, ZER1, SLC30A7, MTHFD2, RBBP9, AC012254.2, CDK10, IPO9, PROS1, ANKRD11, FLOT2, ELAC2, VCPIP1, PRKAR2A, CMTM4, RARB, DCAF5,
HDHD2, GJC1, KDELR2, SULF1, SC5D, HSPA2, SRSF1, AF241726.1, MYH10, ZNF805, CCDC50, NONO, FZD4, ANKRD12, CCN2, UBR5, CLK1, EPB41L5, DENND4B, STRN4, FANCL, TSC22D2, MARCKS, NUP50, PSMD7,
TUB, FADS1, ANGPTL4, SLC30A1, UBE2Z, ATP11B, SRXN1, HNRNPD, KIDINS220, TMX3, EIF1AX, NCOA2, RPS6KA3, ARRDC3, KAT6A, AKIRIN1, UBE2R2, GOLT1B, TRIM62, AP3M2, AZIN1, TOX4, UBE2D3, DBNL, VLDLR,
AC015813.2, FAR1, DLG3, USP25, SCAMP4, TANC2, TGIF2, HINT1, SEPTIN10, AK3, C2CD2, SCG5, FAT3, SYNJ2, DSG2, RCOR1, NEBL, EXOC2, ZFYVE16, STRIP1, SRRM4, C9orf72, TRAPPC10, RRP1B, ERC1,
SMIM12, BAHCC1, CNTNAP2, PLAGL2, ARL14EP, CDC42BPB, SLC27A1, STAT3, TRMT61A, CCPG1, CDH2, TTN, CBX3, VCAN, NEDD4L, RAB5IF, CAP1, TSEN54, MYLIP, SLC23A2, ZDHHC17, BORCS6, OLR1, RRM2B, TAGLN2,
EDA, NFYB, LMBRD2, BCL2, BSDC1, MAPK1IP1L, GPRC5A, EDEM3, PHLPP1, HABP4, SCARF2, ILF2, MTPN, TNS1, UBA52, SUV39H2, SLCO1A2, JPH3, TRAM1, PRXL2C, ZNF746, ADGRL1, SRP9, ATP5IF1, SLC7A1,
COMMD5, PROSER3, CADPS, RASSF1, TMEM223, FAM53B, TIPARP, POLR3B, ST8SIA3, RNF26, ASAP3, PDS5B, SLC12A4, CACNA1E, ATP1A2, THRB, SYNRG, SYS1, LMLN, PSD3, TP53INP1, LLPH, ADAMTS9, TGS1, CAMSAP2,
FAM120A, SNCB, G3BP2, SLAMF7, KLF11, PREX1, HIPK1, HMGB1, PIK3R3, ESR1, RPP14, JADE1, GAS7, TBC1D20, IGFBP4, RAB5A, MOSPD2, CENPV, WTAP, PHLDA1, AP1G1, ZIC5, ANKRD46, PCNX3, UBQLN2,
BICD1, CYCS, GRSF1, MINK1, LAMB1, NHSL3, PCGF5, ETS2, OGFOD1, IER5, RAB5B, PREP, NUS1, SV2B, AC007192.1, PPT1, ZKSCAN8, EHD2, NUP62, ATP7B, CPT1A, MGME1, ILF3, SLC39A14, GMEB2,
FHIP1B, HDGF, AFMID, ARID4B, SP2, AMOT, SLC25A42, UBE2Q1, EGLN2, SERP1, SRRM2, IGF2BP1, SUGT1, ADIPOR2, DSTN, RAP1GDS1, ATOSA, CIPC, MEX3A, THBS2, ICOSLG, PALM2AKAP2, HNRNPR, DTD2, FSTL1,
REEP5, RCN2, PRICKLE1, PIK3R2, KPNA6, SIK3, TMTC3, ANKRD52, MACO1, CTDSP2, SEPTIN7, CENPN, MAP3K2, EMP2, NUP153, PURB, SMC4, NTPCR, PI4KA

microRNA: hsa-miR-136-5p
